detection of cold stimulus involved in thermoception
Caenorhabditis elegans, Gene Ontology annotations

The series of events in which a cold stimulus is received and converted into a molecular signal as part of thermoception.

Identifier: GO:0120169
Synonyms: sensory detection of cold stimulus during thermoception; sensory transduction of cold stimulus during thermoception; thermoception, sensory detection of cold stimulus; thermoception, sensory transduction of cold stimulus
Parent terms: is a detection of temperature stimulus involved in thermoception; part of sensory perception of cold stimulus
Aspect: biological process
Evidence codes: IDA direct assay; IMP mutant phenotype

Genes annotated directly (2):
- glr-3 (Glutamate receptor ionotropic, kainate glr-3): involved in, IDA (occurs in ASER) PMID:31474366
- goa-1 (Guanine nucleotide-binding protein G(o) subunit alpha): involved in, IMP (occurs in intestine; occurs in ASER) PMID:31474366
